Organism: Homo sapiens
Source: GTRD 20.06 (part 6 of 8)
Method: at least one ChIP-seq meta-cluster of the factor in the promoter, -1000 to +100 bp from the transcription start site

Bound genes, continued:
DBF4, MYL4, CHID1, CAPN3, ACSL6-AS1, DVL3, SNHG19, ENSG00000273701, FDX2, RTBDN-AS1, ENSG00000260404, KDM5B, ENSG00000272205, FAM86EP, GALNS, TBX3, KLF2-DT, PALM3, ATP6V1E2, AHSA1, LINC00612, DMXL1, BMPR2, RNU6-9, GGNBP2,
C8orf48, CFAP20, CCN2, SNHG5, VANGL1, TAGLN, LIMS2, ESM1, CD3D, LINC00863, NUDCD3, CNTD1, SEPTIN8, CLEC17A, CCDC61, AL121829.2, PSD3, RDM1, RPL32P27, CENPS, LSM3, AC005625.1, RNVU1-33, SLC7A4, RLIG1,
PLPBP, AIF1L, RFC3, HABP2, ENSG00000274086, ELP1, TRIM29, RNU6-370P, MTUS1-DT, PROSER2-AS1, ZNF726, REEP4, ENSG00000249240, TIMM23B, NDUFAF7, PRR19, DGKE, MATN4, SLX9, SIRAL1, PTPDC1, PIN1, ENSG00000230313, ARPC2, TM4SF4,
PRR3, RPS18P3, MIR4435-2HG, ENSG00000226968, PSMD14-DT, ISLR2-AS1, MLLT3, COQ5, TMLHE, AL035701.1, HOXC9, ENSG00000206144, POP4, LIMK1, AGBL5, TOR1AIP1, MANEAL, SGCZ, TRAV17, LRR1, AC040934.1, NPLOC4, CEP290, TMEM231, ENSG00000240535,
P2RY6, AC134772.1, ENSG00000170919, BTBD6, ENSG00000223745, MKNK1, CCDC190, ATXN2, CWH43, BCL2L2, ENSG00000279641, RNU1-103P, AC123912.1, TIMM10, NLK, ENSG00000281162, PNN, AL136368.1, MASP1, ENSG00000255236, ENSG00000216523, NLRP7, FKRP, FOXP4, PTPN23-DT,
MGRN1, TMEM72, RAN, SNRPF-DT, SRA1, CEP78, DAG1, CYP4F12, RPL22L1, TRIM25, ENSG00000112541, FIS1, GFER, PAX8, PRDM1, ATXN7L3-AS1, CENPBD1P, CNKSR1, ENSG00000224467, MED13L, TNRC6C-AS1, GLTC1, DAD1, JAKMIP2, ZSCAN5A,
ENSG00000271918, ADCY6-DT, SLC1A3-AS1, PCED1B, ENSG00000228839, LIX1L-AS1, ARMC6, PPP4R3A, ANPEP, ENSG00000258655, ATAD3C, AC244250.1, ENSG00000228665, PTRH1, SLC33A1, CCDC33, UBE2V1P4, PSMD9, CTRB1, SUV39H2, GGA2, DNAH8, SNORA74C-1, GPRIN1, DYSF,
KATNBL1, UFM1, ADAMTS13, ASCC2, ENSG00000256725, THAP2, MPHOSPH6, RUVBL1-AS1, ACTL10, ENSG00000251151, THY1, AL731577.2, ENSG00000278986, MRGBP, ENSG00000226007, VPS26B, SDHB, NKAIN1, CDKN1B, ASIC3, RASGRP2, CATSPER2P1, ENSG00000274547, ZNF621, TMCO6,
MIR1207, SHC4, MTND5P19, LGMN, PTPRU, RMND5A, TM6SF1, HAX1, MT1X, MAPK8IP3-AS1, MIR638, HOXC6, ZBTB2, CRYZL2P, PGBD4, RBM4B, DCLRE1A, MIR548AL, KRABD3, LINC02243, WASF2, SF1, ENSG00000280388, GDNF, IQSEC1,
ENSG00000198106, SCARB1, DNAJC14, AVEN, HINT2, ELN, CXCL8, TPBG, USF1, ZNF852, MIR4766, ENSG00000227262, ATXN1L, TMEM42, CBFA2T3, ZNF766, TMEM106C, ENSG00000214815, APOBEC3H, HIST2H2AA4, ABCD4, GART, SAT1-DT, LINC01053, NDUFAF8,
LPAR2, AGPS-DT, SAXO6, TMPPE, ACTR8, SLC9A8, RAET1G, TES, GSK3B-DT, ENSG00000260352, ZFAND2A, MAP7D1, TPST1, SLC38A4, DENND1B, POLR2D, GAD1, LINC00355, SAMD13, AC011479.2, ADCY7, RNPEPL1, RO60, ENSG00000267827, LOC101927253,
AC005736.2, RNU2-2, TMEM129, ATP6V0A2, FXYD7, LOC100128362, AC114401.1, LOC124909425, ENSG00000227398, LYPLA1, ENSG00000264813, ZBTB41, ATP2B1, MOCS1, RNA5SP324, ENSG00000227835, EHMT2, AC107884.2, AC012358.3, NAA38, SPATA7, UBE2L3, TIMP4, ZNF71, ZNF610,
ROSSALIND, GATA5, ZNF236-DT, MARCHF7, RCCD1, AC015819.2, UPP2, AP3B2, RPS26P59, IGHVII-30-1, NEMP2, MAF, MAPRE3, UBN2, KRTAP5-14P, PRRC2B, SALL4, PSMG4, CECR3, OSGIN2, LINC02724, SH2D3A, EPHX1, AL356019.1, RNU6-874P,
ENSG00000255161, SNORC, MAML3, THAP3, SV2B, CAMKK2, PER1, LRRC43, KCNJ6, ADGRG6, FUS, ZDHHC24, GRIK3, ZNF491, ENSG00000250910, ATXN3, SOBP, TNS1, ENSG00000204860, CALN1, GMPS, CHKA, LMNB2, THUMPD1, FAAH2,
XPC, LOXL2, ENSG00000260213, IMPA1, CHRNA4, USP28, MMP28, MATN2, RNU12, POMGNT2, LINC03064, UBB, TAS2R19, TLR5, ENSG00000237525, NDRG1, ENSG00000256311, AC019257.2, ENSG00000272282, RNU6-1092P, RPL9P14, KLHL12, RAC1, TSPAN12, RNA5SP146,
PPFIA1P1, TFAP2E-AS1, PLIN5, P4HA1, SNHG26, CXCL16, ENSG00000183586, AP001046.1, BAP1, FUT8, BTBD17, UBASH3A, ATP6V1B2, STXBP5, ENSG00000269038, ZNF3, NKAP, CACNA2D4, VNN1, PURB, SMAD5, WDR6, SSR4, SNX13, SP9,
TXLNA, EI24P1, ENSG00000260702, SPCS1, ENSG00000281227, ENSG00000280326, TXNDC2, MACROD2, TRAPPC6B, NDUFC2-KCTD14, ENSG00000283064, SKAP1, ENSG00000230165, AL158055.1, IL12B, RNF139, BKGD, ENSG00000263212, VWA5A, LRRC57, SLC7A9, CDR2, ALOXE3, MSH5, BBOF1,
FYTTD1, TRIP6, TRAC, BICDL2, IGLV5-45, ZNF382, RNU6-883P, RIF1, ZNF469, AL445248.1, POLR2I, LOC124904048, ABI2, H4C2, SIL1, MAP4K1-AS1, NDUFS1, RHPN1, MAMDC4, ENSG00000268230, S1PR2, FAM218A, NIPSNAP3B, TRIM6-TRIM34, ENSG00000229582,
CFB, OXTR, ORC4, KIF16B, MON1B, ENSG00000246889, PPP1R13B-DT, KIAA0513, CHFR, CFAP410, CYP27A1, SMCR8, GS1-24F4.2, CFAP126, SDCBP2-AS1, SETD4, LARP1B, LINC02408, CENPI, ENSG00000255073, PSIP1, SNX30, AFAP1L2, STUB1, CAPZB,
RNU6-32P, CCND1, PADI2, SQLE, HSPA6, ALG2, MRTO4, ZNF316, RBM23, ENSG00000221879, ELAPOR2, AL021878.2, ZNF7, ENSG00000249967, RHOB, ENSG00000224505, ZNF226, LOC124900316, ENSG00000279753, SHANK2, LOC105376060, NELL2, TIGD7, PCNX4-DT, AP001005.3,
FXN, GLO1, LINC01794, HMGXB3, PLEKHD1, MALRD1, AC110597.1, AFAP1, C11orf96, OSMR, LOC124906382, ADGRE2, EFCAB5, PRPF39, ENSG00000234535, MAGEB2, ENSG00000260493, INTS6L-AS1, FBRSL1, BYSL, MIR3142HG, EFR3B, CEBPZ, AC108449.2, L3MBTL3,
C12orf43, MAPK1, DNM2, GLYATL1-AS1, TDP2, ENSG00000262140, SPCS3, D2HGDH, AC006581.1, FOXO4, ENSG00000228801, ABTB3, HMGB3P22, MCOLN3, BUB1B, TLCD5, BRSK1, ENSG00000234962, ACSBG1, MKNK2, ITIH3, CCL4, TMED1, AL020997.2, GUSBP5,
LINC01194, EPS8L1, ENSG00000267228, NOL4, B4GAT1, LINC02458, SRP14-DT, TAF3, DNAJA4, LCAT, SLC30A1, ESF1, PPM1N, CCT7, IGSF3, AP001160.3, CCDC82, CASC11, TIGD3, MED13, NDUFAF3, GLIPR2, TNNT1, ENSG00000251229, CELSR1,
RSRP1, PRRT1, GIMAP5, ENSG00000275198, PCIF1, GPAM, SNORA17B, SLC17A6, EML4-AS1, ENSG00000280233, MRPS22, ENSG00000248161, ADAP1, H3P1, AC010761.5, AC008567.2, AL160035.1, MACROD2-IT1, AC009320.1, PTGER4, ENSG00000236053, ZNF548, DLGAP4-AS1, MOB4, RNF26,
ENSG00000269680, PLVAP, H3P3, NTN1, ANO6, LOC124904478, NUBPL, ENSG00000257582, ENSG00000215158, LRRD1, WDR47, DLGAP5, ENSG00000283549, AKAP19, AC092944.1, IL6RP1, RAB13, AL357078.1, HSF2BP, LRRC56, LINC00112, GSK3B, COL23A1, UNC93B1, LINC02159,
FAM111A-DT, MSL1, MIR1224, HPCAL4, MYO18A, SMARCE1, AC087289.2, HADH, CYP21A1P, TSNAX, SET, EID2, UBE2D3, LOC124900536, MIR760, ANKRD12, RIPK4, DCAF5, ENSG00000249898, AL136131.3, GORAB-AS1, AGMAT, ITPRIPL2, SNX17, ENSG00000250522,
COX10-DT, AC104461.1, LAMC2, NIBAN2, KRT18P55, BPTF, ENSG00000239569, UNKL-AS1, UBTF, TBX2, ENSG00000262728, AP003472.2, METTL4, PPIL1, HOMER3, CDKAL1, CHSY3, AL157709.1, ENSG00000230731, XPO6, DACH1, ENSG00000254854, HEXA, ENSG00000265451, LOC124900558,
B4GALT1-AS1, GSC, HAPLN2, CYP4V2, ACTA1, METRN, INTS15, POMP, WNT1, TESK2, SLC4A5, RN7SKP50, SCRN2, PPP1R15A, ICMT-DT, PTPRF, MYBBP1A, LIMD2, DAB2, AC118553.1, AC012150.1, AC078802.1, PIPOX, ENSG00000100101, AL627171.1,
SOAT1, SLC5A11, TAF4, DUSP4, ZNF461, TIMM17B, MPPED2, ADAMTS10, AL133481.1, TBC1D8B, RCN1, EIF4ENIF1, GALNT16, DYDC2, CHPF, PPP2R5CP, ENSG00000225880, TRIM22, ZFTA, KCNH3, SGO2, ENSG00000283515, ZSCAN16-AS1, COMMD7, SIRPB1,
LINC00867, ATAD2, ADISSP, MIR640, MOSPD2, POGLUT3, C22orf46P, USP6NL, ENSG00000272139, RFC1, ARL1, HEBP2, THG1L, TMEM50A, SLC22A11, BCL2L12, LY75, AC100793.2, LINC01258, DDX60L, MIR2113HG, MMUT, TAF10, VGLL3, EI24,
VAV1, SLC15A4, AL031848.2, EYS, ZNF329, PLCH1, FKBP8, TRIM24, ENSG00000229388, TPR, OTULIN-DT, DAPK3, AHDC1, CHAMP1, ZNF500, CMTM3, CNTN1, PDE2A-AS1, ENSG00000228015, AL359258.2, MYL5, VSNL1, DYNC1I2, NPDC1, SPDL1,
WDR83OS, CYC1, POLG, PCOLCE-AS1, MDFIC, PKN2, IQGAP2-AS1, LARP4B-DT, ECHDC1, NUDT8, ENSG00000266302, EVI5, IL12A-AS1, RNF114, LGALS8-AS1, ARF4, PRKG2-AS1, GLI2, ENDOV, YIPF1, TMEM65, CPNE1, TRAV41, SNAPC1, ATP6V1C1,
ENSG00000254483, KAT6B, ELAPOR1, ZFYVE26, ADNP2, TUBA4A, KLF11, ZNF223, HOXA7, CKAP5, ENSG00000249129, MIR6077, FA2H, ENSG00000231802, H2AC16, G6PC3, ENSG00000258101, FER1L6-AS2, AL135818.1, LDHB, LINC01101, FBXL6, DLGAP1-AS5, SLC25A32, AC090826.2,
ENSG00000214533, FBXL18, MCTS2, PPFIBP2, RECQL, ENSG00000267552, FNBP4, PJVK, CYP2B6, FUCA1, LBX2-AS1, EIPR1, ROCK2, LDLR, LRP10, MAPK7, RAB6C-AS1, DOP1A, ABCC2, TIMM29, CLDN14, SUCLA2, CLCN5, TSLIG3C, AL356652.1,
PATL2, CYP2B7P, CTBP1-DT, CBY3, ENSG00000228506, USP16, SCMH1-DT, ENSG00000257545, MIR223HG, IKZF5, JAKMIP1-DT, MIR5695, ACTR1B, OSBPL11, CS, AC011466.1, ENSG00000214189, SUGT1-DT, PCSK2, CCNB2, PPIL6, EZR, CDH26, RPS29, NEK10,
CNNM3, RPAIN, ASB8, GPRC5B, C19orf53, TIGAR, NUP205, ENSG00000261029, MECR, CABCOCO1, STMP1, IDE, SLC25A36, PPP1R12A-AS1, TRAJ12, LOC124903750, MTND5P11, TUBE1, AC098850.2, PRKY, ALG1L2, LINC01547, ENSG00000277324, BEST3, AC129492.2,
OMA1, LINC01777, EPPK1, AC026202.3, AC020900.1, MTFR2, OAZ2, NFKB2, APOA1, SEC61A2, MAP3K13, IPO7, SLC68A1, ZBTB39, TOGARAM2, JAKMIP1, SKI, TRMT10A, LINC01979, ATP13A1, ENSG00000232104, RBM15-AS1, SDHAF3, SNORA21, AQP8,
ENSG00000178636, AARS2, ENSG00000279930, NCEH1, RBM15B, ENSG00000159239, METAP2, CYB561D2, SETD6, LHX6, AC245140.2, MIR6813, DIDO1, TLN1, CHCHD10, SLC38A7, WDPCP, GNAL, NR2F2-AS1, ENSG00000259319, MKRN1, ENSG00000233255, ENSG00000258658, CDK6, OLMALINC,
NEPRO-AS1, ENSG00000225760, LOC101928525, PARD3, ENSG00000226074, FEM1A, MED28-DT, LINC02739, C19orf44, RDM1P5, MRPS23, SORCS2, NOC2LP1, ENSG00000270177, LINC02372, ENSG00000259943, AJAP1, CARNMT1, CACNA1A, ENSG00000163156, MYO10, ZNF221, MIR375, GAREM1, TMEM138,
RASSF8-AS1, DENND4B, PFDN6, QARS1, SPESP1, ENTR1, MDP1, RILPL1, ADORA2A, ENSG00000241990, GPC1, INIP, ENSG00000246982, PPP6R2, CT83, LOC100996660, EXTL2, TBL1X, CHKB-CPT1B, GLUD1P2, DOC2A, SLIT1, KNG1, ZNF32, THAP7,
RTEL1, AMBRA1, ENSG00000232807, PRXL2C, ENSG00000218363, ALDOC, ALG9, ENSG00000245468, CDH11, SP1, ENSG00000225506, SDHAF1, ZNF646, CLDN7, ZNF284, SCGN, SNX25, ZSCAN21, DDB2, SPCS2, ENSG00000205534, ENSG00000213160, IKZF1, ZNF20, SLC35D1,
ENSG00000246334, C1orf116, MCRIP2, ASH1L, AC027682.4, INTS6, HEMK1, DGKD, RPL36, LIF-AS2, RP9, HDHD2, RNVU1-2A, EIF2B1, ENSG00000273129, CAMK1, BMF, LOC124901619, ENSG00000227543, TMEM106B, AL138831.1, UBE2Q2P1, CRACD, VASH1, AVIL,
AC004584.3, SLC46A3, LRRC37A16P, PSME2P4, IQGAP1, MTCH1, FUOM, GSTA4, PLPP5, PSMD11, NUDT16L2P, AL022313.2, MAEA, RNY3P11, TRIM65, AL603910.1, AC093152.1, DORIP1, AP4E1, NORAD, ZNF25, ABCF3, AC008592.2, COQ8B, DHX58,
OR13C6P, DUT-AS1, AC004160.1, HLA-A, LINC01607, AP000547.3, HTATSF1, NAE1, ADCY6, ENSG00000249689, SFXN5, AC026770.1, TBC1D9B, CDKN2AIP, LOC100506235, PPIP5K2, ADAT1, STXBP6, FUNDC2, CBLL1, EPHA7, ZDHHC8BP, MAFG, ANKHD1, ENSG00000234282,
SOX6, ENSG00000257433, TUBB6, GPATCH2, RUBCN, TMSB4XP4, CR559946.1, ENSG00000257680, DCPS, BORCS8, UCK2, TMEM183BP, DPY19L2, ENSG00000223349, AKAP3, TTC12-DT, OBSCN-AS1, NEMF, LOC105369728, NELFCD, AC118658.1, DLG1-AS1, LGR5, AC084855.1, AC005224.1,
PRR18, ZNF37BP, TMEM82, AC118755.2, KCNQ1, ZNF45, RINT1, CASZ1, ATP11C, TMEM167A, DESI2, ENSG00000275395, SNORD13, OSBPL5, EDN1, ZFAND2B, AP002761.2, NFYB, PSME4, STRBP, ENSG00000246560, FCRL6, IPO13, ENSG00000279227, ENSG00000272502,
TDRKH, ENSG00000243024, RAB3GAP2, ZCCHC17, AC011815.2, GYG1, TRBV6-1, ENSG00000224680, OLA1, CINP, ENSG00000280155, CLASP2, SCN8A, IL2RB, RNF146, SART1, DEGS1, NEU3, MIR616, MAPRE2, GJB1, CKAP2-DT, MAST1, MIR3150BHG, CMAHP,
OXLD1, NIBAN3, SIKE1, FOS, ENSG00000265257, IGBP1, MSANTD4, TAF1C, HAGH, LRP11-AS1, AL049541.2, ZNF605, TIRAP-AS1, RNF213-AS1, PSMA1, CAPNS1, MIR34AHG, DVL1, UNC13B, TMEM71, AC005154.4, ENSG00000215482, ENSG00000234784, AC109462.2, LINC00682,
ERFE, CXCL17, ELK1, MTCL1, CPED1, ARNT2-AS3, POLG-DT, SNORD15A, LAGE3, MBD1, ENSG00000234008, ENSG00000265342, RGMB-AS1, DNAAF11, ZFP36, CASP3, RAB8B, ZNF611, AFF4-DT, PTK2B, RNA5SP174, SPAG1, PPP4R1, OPHN1, ENSG00000279259,
SUN2, AC005096.1, ZNRD2, AC133550.3, NCAM1, AC104984.1, DZIP3, ENSG00000231770, SESN2, GLOD4, PHEX, ENSG00000225850, PHTF1, TNNC2, NAT14, CACTIN, ACVR1C, TRIM11-AS1, KLK4, GSTO2, SLC9A7, ENSG00000237879, ENSG00000274269, PHF20L1, HCK,
STAM2, AC018809.1, PPP1R7, NELFA, ADNP-AS1, ENSG00000236942, ENSG00000273341, COXFA4, MYO7A, SEMA4D, ARHGAP21, URGCP, ENSG00000238344, SNORA50C, C12orf75, ASB16, JRKL, ENSG00000224321, NPHP3-AS1, TADA2A, METTL14, HPS3, SMIM10L2A, MRPL17, ENSG00000271018,
DLG1, MRAS, SNORD49A, BDKRB2, SLC30A6-DT, RPL4P6, L3HYPDH, ZNF142, PEX5L, RAB39A, ATP5MC2, LOC124906685, SNHG4, RNVU1-31, LOC124900339, ENSG00000236527, ZNF84, ENSG00000226773, RRS1-DT, ENSG00000275386, SLC41A1, AC097518.1, LRRC58, MALSU1, NLRP1,
MRNIP, RBM7, AC025165.5, TNPO2, TRAV14DV4, ENSG00000151327, MILIP, SELENOV, VCF1, LMLN, FBXW7, FBXO34, TAF2, AL034428.1, SUMO1, MKRN2OS, CC2D2B, UQCRB, CAST, UBE4B, TIMP1, ENSG00000260861, AC015936.2, NECTIN3, AC091045.1,
POLD2, STAU1, SMC6, ENPP2, SPP1, BOD1, TMEM245, EEF1A1P45, ZCWPW1, ENSG00000213204, ENSG00000259709, C19orf38, ENSG00000250600, IKBIP, PDXP, AQP4-AS1, TRD-AS1, SMG7, ATP1B2, AP001107.5, NSMCE1-DT, H3C10, AL445645.1, GAB4, AC079336.1,
ARID5B, PHF5A, ENSG00000258671, ENSG00000268163, DIP2C-AS1, SLC66A1, SNORA6, WDR38, LOC124900322, STPG3, ENSG00000266202, MECOM, GHDC, ILDR1, IFRD1, CTSB, SV2C, ST8SIA5, GOT1-DT, INTS13, ZNF665, TBX18, SGSM1, ENSG00000267287, ERCC6L2-AS1,
ENSG00000226652, ENSG00000271855, KLHL24, TLCD3B, LOC101929566, DNAJB14, CYB5R5, SIGLEC17P, ENSG00000233575, DUX4L37, UNG, PPIEL, COX7A2, EP400P1, KCNC4, FAT4, ENSG00000268790, ENSG00000269533, NDUFAF2, ENSG00000272438, RPL7A, MIR4733HG, TMEM81, MBOAT7, GNRHR2,
ROMO1, NLRP2, CSTF1, TRAV26-1, MIR6811, POLRMT, RNA5SP284, PLAAT5, TMEM41B, TRMT10C, PSMB7, PLEKHG2, FOXP2, ADSS2, MCTP1, CANT1, HSPBAP1, LRBA, L1TD1, MINDY3, AL671710.1, CSGALNACT1, CFAP210, RPL35A, HIC1,
G3BP2, ADAD2, SRBD1, AC004691.1, FANCE, SIPA1L3, ENSG00000273049, RRP7A, ENSG00000232756, CREB3, C20orf203, POLE4, PRELID3BP5, OTUD6B-AS1, ADCY3, DTYMK, ENSG00000227036, ENSG00000283602, ZNG1E, CACNB3, FPGS, HECTD3, GCC1, MTMR4, LOC124902453,
UGGT2, SYPL1, SLC25A1, WDR3, ATAD3A, ENSG00000274740, RPL27A, DHX15, AC114803.1, CD38, FAT1, MROH8, ENSG00000279488, SPMIP4, KIF15, LOC105379327, ABHD16A, FAM161A, RPLP0P12, ENSG00000258539, COQ10A, ENSG00000260729, YAP1, CREBL2, NSMCE3,
SORBS2-AS1, TRDV1, MPZL3, ENSG00000253618, CARMIL3, PFAS, ATP5MC3, ADAM17, TMCC2, RELL2, SDCBP2, MRPL27, KCTD14, ENSG00000281741, IVL, HERC1, LOC105372321, SLC30A10, ENSG00000267191, VGLL2, SLC35A4, CCDC127, HTT, SMAD2, TMEM208,
ENSG00000276087, AL137784.2, CSPP1, SSC5D, ENSG00000227634, AC128687.2, SERPINA1, RASSF1, PGK1, PET100, RMP24, AL451069.2, CBLN3, WT1-AS, SLC9B2, HLX, LINC00939, RNU6-919P, FANCD2, LINC02029, LANCL1, FBXW11, NAV1, NUCB2, NEK8,
ENSG00000268870, CSMD2, ENSG00000234233, HSP90AA1, MIR378J, RN7SL774P, PENK, SLC13A5, FABP1, RN7SKP192, IP6K2, WAPL, PEX11G, SLC16A13, ZNF595, ENSG00000215790, GOLGA4, ENSG00000255663, WDR25, GPR176, ENSG00000231304, ENSG00000279029, FNDC11, POLR2J4, TRAV34,
FAM24B, MSRB1, PLK3, EXOC3, SAAL1, CHGA, MAP3K4-AS1, PAQR9, JAML, SNRPA1-DT, ENSG00000269139, LINC02356, PDLIM2, VOPP1, CUL9, NCKAP5L, KCTD21, RNVU1-2, TMEM97P1, SMC4, GYG2, AC091053.2, EXO5, ENSG00000253615, COPS5,
LOC105372710, ENSG00000280122, BLZF1, PLOD1, TCF19, LOC101927822, RAB27B, ENSG00000244009, LMNTD2-AS1, CFAP161, ADHFE1, LINC01679, ZNF180, ENSG00000229498, ROPN1L, ZNF155, PIK3IP1, MRPL41, C22orf15, C2orf68, GLRX2, PCDHB9, CD4, CCDC15, H3C9P,
TRAPPC2B, RORA-AS1, NCF2, WDR48, TACC1, TOMM6, CEP55, PPP1R35, ST6GALNAC2, MAP3K2, RNF183, LINC01398, NUF2, NFE4, ALG12, ENSG00000235214, B3GAT3, ENSG00000276680, DDX39A, AP001972.4, ABAT, POLR2J2-UPK3BL1, HSPB6, NFKBID, ENSG00000257830,
WWTR1, CLPTM1L, SEC1P, RNFT1-DT, AL590666.3, STRIP1, METTL16, WFDC3, SARS1, LINC01124, TICRR, PPP1R12C, AP1S2, MOV10, SLC35B2, CHADL, ENSG00000223473, PDE4DIPP6, THEM6, ATP10B, AC010907.2, HCFC2, DAND5, ZDHHC21, UBE2G1,
PLA2G4E-AS1, SPINK2, RSL24D1, ELOC, YIPF2, CEP43, SLIRP, ENSG00000275234, LOC124905134, CLDN4, SUZ12, MSS51, ADAMTS4, RTL8A, PLPPR2, DEPDC1, AL450344.3, EMC4, LINC01191, CYTH1, SIGLEC14, SEMA6A-AS1, MIR942, AP1S1, STAT5A,
AGPAT2, GCAT, UTS2B, MET, KIF3A, PEG3, EMC7, GPATCH3, GNA11, PINX1, ARPP19, ARMC9, RABEP1, PFDN1, AC022447.2, HARBI1, MIR6779, LINC02387, KIF26B-AS1, ENSG00000182057, SYPL2, NDUFS4, MLF2, CD63-AS1, FNDC3B,
CABP4, TSPAN10, LCT, LTBP4, ENSG00000272647, PIGG, POU2F1, HEATR6, ERP27, APOBEC3D, FBXL5, MESD, HS2ST1, GCNT1, ACSL6, AC021594.2, TRAJ41, MIR191, CNPY4, ENSG00000256030, LRRC37B, MIR496, PLD1, AL590822.1, PPP2R1B,
TUBG1, ME1, RNVU1-19, TLE5, MAP3K7CL, TGFBRAP1, DIPK1B, XNDC1N, PLEKHF2, C20orf141, CHMP1A, AC135048.2, CXXC5, ENSG00000236555, ENSG00000227671, CIMAP3, POP7, PYHIN1, ENSG00000224786, USP27X-DT, AC017104.3, BNIP3, AL034548.1, POFUT4, ENSG00000265818,
CCDC13, MT-TN, AMIGO2, SNHG1, PRIMA1, AFF1, SPATA1, INPP5D, SRD5A3-AS1, ATP6V1E1, PHETA1, HRK, RN7SL688P, DIAPH1-AS1, ENSG00000230992, FBXL14, ENSG00000260908, PSMB8-AS1, RPS15, ENSG00000239899, SPATA24, NDUFB2-AS1, STAG1-DT, LOC107985792, NXF3,
PYM1, PRRT3-AS1, AC254633.1, NPR2, MYH10, PDE6B, IL17RB, ZNF691-DT, ENSG00000262660, RUSC2, CAT, TIAL1, P2RY1, ZNF106, TMEM170B, MYO5C, PYGL, ANXA4, CEBPB-AS1, RBKS, TRAFD1, PCDHAC1, SREK1IP1, AC020908.2, RAD51,
C1orf220, TRPV1, PPP1R26, GSK3A, PYROXD1, MGAT5, PKP3, NRBP1, HEBP1, ATOX1, CAVIN1, ACOT6, SAMD15, SNORA17A, NUTM2A-AS1, ENSG00000248652, PIGZ, AL161891.1, ENSG00000283355, MIR1193, PRSS35, HTR5BP, ATG16L1, B3GNT7, RBM27,
TTC14, GATD3, CMTM8, PARPBP, ITGA7, GEMIN4, MIR1243, ZKSCAN2-DT, DOCK2, THUMPD3-AS1, ZNF33A, SLC25A11, LINC01056, ZFP3, MTA3, NKX3-2, ENSG00000267047, MIR199A1, SCUBE3, AC091729.2, H4C6, TMEM212, RBM4, C2orf15, HNRNPA1P49,
TMCC1-DT, CLNS1A, ENSG00000235944, AC127002.2, NKIRAS1, POU2AF1, ENSG00000250299, PPAN, GPANK1, MIR6747, ENSG00000224565, ATP5MJ, NDUFAB1, AC091736.1, DERL1, SLCO4A1-AS1, AC242426.3, UTP23, UBXN10, TPD52, EFNB3, SLC39A13, ATF7IP2, ZDHHC19, DNAJC6,
YRDC, ENSG00000234107, AC015802.4, FXYD2, TMEM8B, NME2, GSTM3, ISL2, ATP5MK, ENSG00000225807, DIPK2A, RSRC2, MAZ, SPACA1, STSP1, ZNF490, GFM2, MIOS, KCNA6-AS1, ENSG00000279746, GDAP1, ENSG00000272888, MIR548D1, DRD5, BRCA1,
HYAL3, AL356441.1, GPS2, CENPP, LOC105372705, GATC, MIR5698, CTNNA2, TCTN3, MMP17, DLK1, ENSG00000254275, ENSG00000215154, UNC13A, PDLIM7, UBXN11, ZNF596, CAPN1, RPS8, ENSG00000231170, LINC02846, PRAF2, BARD1, FBXO10, RNF139-DT,
SLC60A2, RCOR3, TEX19, PIGT, AC016526.4, RPS6KL1, DKC1, PRICKLE1, ENOSF1, BFSP2-AS1, RPL7AP9, PYROXD2, AC104187.1, COMMD2, POM121C, MIR149, MANF, KTI12, LGI3, TMEM94, MIR1915HG, NHSL3, ENSG00000233673, BLTP3A, MIR31HG,
SNORD43, FAM86C1P, ZBTB9, DZANK1, LOC105372295, MIR520G, RIMBP2, URM1, ENSG00000268750, AHR, PATL1-DT, ITPKB-IT1, ARPC3, ENSG00000274915, C5AR1, TCP11, KIAA1191, ARMCX3, ZNF175, LINC01144, KY, ENSG00000244480, MRPL16, ENSG00000245910, PLEKHA4,
AL109945.1, EXOC3L4, CHPF2, ENSG00000272853, B3GNT3, DNAJC1, TMCO4, SASH3, RN7SL382P, POU2F3, ATP13A2, SLC38A4-AS1, ASIP, ZNF28, MAMDC2, COPS4, HOXD1, AC097381.3, BTNL12P, CNTLN, IL17RA, FKBP1A, HAT1, ENSG00000249679, ANKRD52,
ENSG00000282413, CCDC9B, INTS7, MIR5194, PRADC1, ENSG00000232912, ENSG00000258924, MIR3199-2, UBE2E1, NTNG2, KAT8, TTC3, NICOL1, HNRNPA2B1, IGHV1-67, RNU6-656P, AC009086.2, AC147067.1, BECN1, SCNN1A, SERPINF2, AC010333.3, CDC42, RAB17-DT, STX1A,
MIR3681HG, KIF9, TEC, CPTP, STX16-NPEPL1, SAP18, FBXL9P, PIWIL1, GIRGL, SIGLEC10, AC046143.2, XKR4, BCAM, ENSG00000253695, HS3ST3A1, CADM2, SCARNA17, ENSG00000279704, NAXE, CDK1, LRRC28, NPC2, TFPI, SNORD12C, HCFC1R1,
GABARAP, CRYGS, AP3D1, SLC12A9, ZMAT2, ZSWIM2, PIAS4, ENSG00000280303, ENSG00000281620, LZTS2, SAMD4A, EEA1, CHST10, ORAI1, LINC01535, TRAPPC12, ENSG00000259342, TRAV33, NDUFAF5, MXD4, AC079949.2, AC008735.2, NDUFAF4, AC092720.1, AATF,
ENSG00000204403, BTBD2, BRAP, MAGOHB, H4C16, PRAP1, OSBPL9, ENSG00000264057, AC012368.1, C3orf36, MAPK8, LINC02195, PSMG3-AS1, BAZ2A, GRM2, TRAJ10, AC124276.1, ISCA2, HNRNPAB, CFAP184, BST2, AL023803.3, ABCB9, FRK, ITGA10,
FLVCR1-DT, CD55, ENSG00000259557, ENSG00000280046, IGFBP3, SUN1, AC008440.3, BMP8B, ELOVL7, LEFTY1, GSAP, PANK4, MMP23B, ENSG00000255992, SON, GNAT1, TYW2, CPNE5, AL365436.2, ENSG00000230690, SNX27, MTARC1, RNF31, UPF3A, ORC3,
CRBN, TMSB4Y, PON3, C3, ENSG00000224441, TALDO1, ARL4D, TMEM183A, IREB2, SGMS1, RN7SL38P, ENSG00000259475, DPH6-DT, MIRLET7IHG, HACD2, CEP295, MVD, LLPH-DT, ENSG00000254363, ENSG00000226440, ENSG00000278963, S100A14, LARP4, CIITA, IDH3B,
ATXN7L3, KLHL36, ITGB5, GATAD2B, ZNF143, PROCR, EPIC1, IFT52, DDX42, PMFBP1, DGCR10, RIBC1, AC004233.2, DUSP23, GRK3-AS1, CDC25A, MTMR3, PHTF2, EPG5, ENSG00000257355, TRIR, ARL6IP4, KBTBD2, SNRNP27, CUL3,
PDE8A, SPOCK2, ACOT2, FCHO1, AL392172.1, KIFC2, TRIM59, WDR19, SNORD114-1, GZMA, GATM, ZNF337, ENSG00000258082, AP1AR, SGCE, ENSG00000249334, ENSG00000149557, LPIN2, ERLIN1, RBM17, AC004233.3, GLI1, LOC124904686, SIGLEC7, LOC124904613,
POT1, LINC01450, ANKRD24, ARL5A, UQCR11, ZNF585A, ZNF578, NECAP1, BMP2K, ARHGEF10L, AL359397.1, NEDD9, ZNF432, KIF6, FAM117A, ECT2L, KCTD1, C9orf85, TMED4, ENSG00000234816, ARPP21-AS1, VPS26A, GORAB, ELF1, EXOC6,
MIR4524A, ENSG00000244560, LINC03009, GPRC5D-AS1, CUL1, SPEF1, USP54, ENSG00000262772, RNGTT, FSCN1, UNC5CL, FAM156A, MTMR2, ENSG00000244265, HSD17B11, ENSG00000233626, ZNF721, ARL2, LRSAM1, MIR150, AL031665.2, WNT2, LRPPRC, NQO2-AS1, LINC02288,
GMPR2, IL1B, ARHGAP31, ENSG00000215067, GYPC, GRIN1, PUDPP3, SLFNL1, SIRT5, SRRD, RTKN2, PI3, SOAT2, MYC, MAN2A1, EMP2, SIDT2, RAB19, CCDC90B, SMOX, FBXL12, AL138895.1, PHF2, RPRD1B, ENSG00000280991,
PLCB2, RPRML, TEKT1, INKA1, WRNIP1, MEIS2, PPP2CB, LINC02481, LINC02980, TMA16, AL109811.4, SBSN, PSMG1, GZMM, GDPD1, KRABD2, SEC24B, ZNF667-AS1, AC116025.2, RDH11, AL121944.1, GBA1, AC100791.1, NPM3, GIN1,
RN7SL2, C3orf49, BANF1, ENSG00000270299, CAPN1-AS1, ENSG00000231799, AC005486.1, MAP1LC3A, ENSG00000248162, TIPARP, AC135279.4, FOXE3, ATP6V1G1, TSLIG3B, MAP3K10, PBLD, SNHG32, RFFL, AL450468.2, ENSG00000229944, AL359317.1, ENSG00000229299, SOD2, SLFN12L, TGILR,
NRSN2, SYVN1, AL136301.1, EXOC7, TTC32, AIMP1, AC092807.3, LRRC47, AC073052.2, ENSG00000231251, SOCS3, TBCA, GP2, AC008686.1, SWAP70, RN7SL285P, LRRC37A5P, SDE2, PHLPP1, FSAF1, KCNMB3, ADRA2B, MELTF, NPY6R, VASP,
FREY1, SLC66A1LP, DCP2, IL20RA, AL645608.8, PSMF1, GRK5, EML3, KSR2, RNA5SP74, SARNP, CDON, DYNC1I1, BAG1, ZBED11, ENSG00000250999, ENSG00000271949, TMEM109-DT, FANK1, CD47, ENSG00000279964, CES2, SIX4, AC134312.6, RWDD4,
HOXD8, SHB, FFAR2, GRAP2, GCSAM, BEND3, EZH2, SEC14L4, LAMC1, PNPLA4, RSBN1L, KLF5, GPD1, KIF3B, TNPO3, ENSG00000235298, XTBD1, HIGD2B, MTCO3P47, AL353771.1, LOC124905013, HDHD5-AS1, MAPRE1, TPP1, STAT6,
MIR4692, RN7SL732P, BMAL2, HAVCR1, ACAA2, PABPC4, SMYD4, SAP30BP, JPH4, ERCC1, DHCR24, CPEB3, FPR2, DUSP13B, SBDS, DTL, CLCNKA, CDC20-DT, TCP11L2, SBK1, CSE1L-DT, BAHCC1, RAB11FIP2, EHD1, AGK-DT,
SVIP, MPLKIP, MELK, SNX6, CHCHD4, LYST, ENSG00000255517, RTN4RL2, C8orf82, WARS2, ACP5, ST6GAL2, NR1I3, HOXA10, UMAD1, MRPL35, RLIM, RHOA, ENSG00000140650, MIDN, TBX4, LOC101929536, ZNF219, SOCS5P5, ENSG00000273066,
ZFX-AS1, U2AF1L4, ENSG00000277583, FURIN, LOC105374796, ABCC9, ENSG00000283156, DNAI3, ELOVL6, ENSG00000280138, GPR55, WDR26, ZSCAN2, NMUR1, FSIP2, ALK, RNU6-433P, DSCC1, MIR3680-2, RNF213, PKD1P6, MEF2A, OR1F2P, ENSG00000272562, PTCD2,
CD99, GOLGA4-AS1, PRPF31, FMR1-AS1, GPR39, BCCIP, MAP3K20, KIF11, EEF2, ENSG00000271727, KIR3DX1, C5orf47, ENSG00000261332, TPRA1, CCL3, ACP2, ENSG00000273297, ACVRL1, HECTD2, RAB33B-AS1, C10orf67, CRTC3, AC008443.3, CCDC88C, LINC02404,
SLC9A3P2, COG3, HAVCR2, LTO1, NUSAP1, PPIL3, CCDC178, TNFRSF10D, ADGRE3, CCNY, MTND4LP30, TUBB3, ODF2L, ENSG00000253364, AC025278.1, RBCK1, TNFRSF14, ENSG00000219159, PRKAA1, TEX55, CLTCL1, BET1, SMIM19, ZNF2, AC108868.2,
PUS7, ENSG00000277542, CCDC88B, ENSG00000279777, ZNF529-AS1, CD226, ENTPD3-AS1, ZNF445, AC100830.2, WDR53, AC135012.2, TRIM34, ETFDH, ENSG00000166848, SPATA2L, GNB1-DT, SERPINF1, MICU2, AC113194.1, FAAH, SND1, SLC17A7, CYP20A1, WBP4, LPIN3,
UBE2Q2, DNAJC13, SPECC1L, TSPAN14, AL449266.1, GSDME, YAF2, NACC2, RNU6-169P, ZNF644, ZNF271P, AC104564.4, ENSG00000205622, ZNF280A, TRAF7, ABCB10, LSM12, ENSG00000259370, HDAC8, SPICE1, SLC25A44, ATP8B4, TM9SF2, ENSG00000279602, LRRC59,
TRAPPC6A, SCOC, GJA4, NARS1, CCZ1B, RAB20, ACKR2, RPF1, CNN3, TAGLN2, AC020558.1, FARS2, PTAFR, GPR146, RPS25, MRFAP1L2, CCNO, RRP36, LINC02363, LRP3, SPG21, SLC35A3, CCL3-AS1, CARMIL1, FAM88B,
THRB, ZNF574, RAB26, PNRC1, H2BC17, CLCF1, PPP1R14B-AS1, HLTF, IZUMO1, ENSG00000279775, HGS, SRP54, KLC4, ENSG00000253348, RASL10B, YBX2, ABHD15, LRRC25, TMPRSS5, STRAP, MTREX, GTF2IP4, MT-TS2, CELSR2, ATG5

Factor: GABPA (GA binding protein transcription factor subunit alpha)
